# L-phenylalanine catabolic process

Organism: Mus musculus
Source: Gene Ontology annotations
Aspect: biological process
Evidence codes: IBA biological aspect of ancestor; IEA electronic annotation; ISO sequence orthology; ISS sequence or structural similarity; TAS traceable author statement

The chemical reactions and pathways resulting in the breakdown of L-phenylalanine.

Genes annotated directly (7):
- Tat (tyrosine aminotransferase): involved in, IBA; IEA
- Fah (fumarylacetoacetate hydrolase): involved in, IBA; IEA
- Hpd (4-hydroxyphenylpyruvic acid dioxygenase): involved in, IEA
- Pah (phenylalanine hydroxylase): involved in, IEA; IBA; ISO
- Gstz1 (glutathione transferase zeta 1 (maleylacetoacetate isomerase)): acts upstream of or within, TAS PMID:10373324 | involved in, IBA; IEA
- Il4i1 (interleukin 4 induced 1): involved in, ISS; ISO
- Hgd (homogentisate 1, 2-dioxygenase): involved in, IEA; IBA

Identifier: GO:0006559
Synonyms: L-phenylalanine breakdown; L-phenylalanine catabolism; L-phenylalanine degradation
Parent terms: is a amino acid catabolic process; is a aromatic amino acid catabolic process; is a proteinogenic amino acid catabolic process
